cellular response to gonadotropin stimulus
Mus musculus, Gene Ontology annotations

Any process that results in a change in state or activity of a cell (in terms of movement, secretion, enzyme production, gene expression, etc.) as a result of a gonadotropin stimulus.

Identifier: GO:0071371
Synonyms: cellular response to gonadotrophin stimulus
Parent terms: is a cellular response to hormone stimulus; is a response to gonadotropin
Child terms with annotated genes: cellular response to human chorionic gonadotropin stimulus (2); cellular response to follicle-stimulating hormone stimulus (18); cellular response to luteinizing hormone stimulus (6)
Aspect: biological process
Evidence codes: IDA direct assay; IEA electronic annotation; ISO sequence orthology; ISS sequence or structural similarity

Genes annotated directly (8):
- Gata4 (GATA binding protein 4): acts upstream of or within, IDA PMID:9231805
- Gata6 (GATA binding protein 6): acts upstream of or within, IDA PMID:9231805
- Lhcgr (luteinizing hormone/choriogonadotropin receptor): involved in, IDA PMID:10493819
- Nsmf (NMDA receptor synaptonuclear signaling and neuronal migration factor): involved in, IDA PMID:20025934
- Pax8 (paired box 8): involved in, IEA; ISO
- Por (cytochrome p450 oxidoreductase): involved in, IEA
- Star (steroidogenic acute regulatory protein): involved in, IEA
- Wt1 (WT1 transcription factor): involved in, ISS; ISO

Further genes annotated to more specific terms (17):
Epha8, Gclc, Gata1, Edn1, Pde4d, Inhba, Gclm, Ednra, Efna5, Akr1c18, Epha5, Notch1, Ccna2, Epha3, Top1, Ppargc1a, Fshr
